Organism: Homo sapiens
Source: Gene Ontology annotations
Aspect: cellular component
Evidence codes: IEA electronic annotation; TAS traceable author statement

Genes annotated directly (1):
- COL20A1: part of, TAS PMID:21421911; IEA

GO term: collagen type XX trimer
A collagen homotrimer of alpha1(XX) chains.
Identifier: GO:1990319
Parent terms: is a FACIT collagen trimer
